# CUX1 (cut like homeobox 1)

Organism: Homo sapiens
Source: ChEA3 tissue library, hematopoietic
Content: genes co-expressed with the factor in samples of this tissue

Co-expressed genes (300):
GLT6D1, GM2AP1, RPL7L1P11, DDN, OR11H1, OR7E31P, AC092664.1, C16orf78, ACMSD, RAP1A, GNG5B, TOP3A, XXBAC-BPG13B8.11, RPS3AP24, HNMT, TICRR, EFCAB14P1, CBX3P8, PGA4, GCH1, RP11-467L13.4, RP11-213G2.1, UNC5A, NCK1, KCNJ1,
MYCL, RP11-259P15.3, NUCKS1P1, MBOAT1, NRN1L, FAM133DP, TUBG1P, RPL39P38, GABBR1, POU5F1P3, OPN5, QRSL1P2, OSM, SIGLEC20P, POLR3A, NPPB, KDM1B, BLTP3B, ARL4AP1, MBOAT7, TUBA3D, RPL21P107, NDUFV3, RBM22, RP11-693N9.2,
PRKAG1, MALT1, HNRNPA1P60, SSTR1, SFSWAP, BCL2L2-PABPN1, ARL4AP2, MTND1P36, TICAM1, RP5-988G15.1, NPM1P23, ENGASE, GPBP1L1, RP11-296P7.4, FCER1G, CTD-2014N11.1, RNF24, NRDE2, MTND6P18, RP11-566K19.8, SLC66A3, BRWD1, SH3BGRL, HS3ST5, ISL2,
USP12, SMIM21, STAT6, LOXL3, LILRB4, RPL21P104, PPP4R3A, KCTD7, CACNA2D4, LNPK, ZNF865, TFAP2E, RELT, MTRR, MBD3, RNF149, CXorf38, LPA, PRAMEF19, ZCCHC18, CHRNE, PLEKHG5, SELENOO, LCP2, CTD-2086L14.1,
RPL36AP40, CD70, VPS72, CISD2, ATG4B, ARHGEF10L, STAT2, OIP5, FKBP15, STRIP2, TMEM205, RPL21P103, XYLB, PLA2G4B, RPL41P2, RP11-488L18.1, CD52, ZNF561, DNAH1, COX6B1, LSM14A, EXOC3, TEDC1, NPIPB4, SLC12A1,
IRAK1, RP11-91J3.1, RP11-345J13.1, GAPT, AC069368.3, VPS13C, SPTBN5, CEPT1, CFP, ARX, RBM46, AIF1, CHST11, DENND4B, TWF2, CNGA1, AC096664.1, SASH3, DUX4L19, FTH1P8, MYO18A, DDX51, ATXN2L, TLDC2, AC018892.9,
RNF166, SSH2, PPIH, KLC3, USF2, RP11-302I18.1, MBD2, TMSB10P1, GSTK1, TNRC18, JMJD8, MED15, PER1, ARHGAP4, SAMSN1, ADORA3, ABCC3, RP13-492C18.1, REXO1, JOSD1, OR2A4, RP11-20I6.1, EEF1B2, CIRBP, TMA7,
RP1-186E20.1, ITIH5, CAV3, UVSSA, AC026369.1, NUTM2D, AKT3, UBE2Q2P6, AC091633.2, WASH6P, RP11-445P17.6, TICAM2, RUNX1, AL133247.3, SLA2, BTN2A1, MYO15B, NCOR2, RP11-230C9.1, PUS7L, ZMIZ1, WIPF1, TRIO, STX16, ATG3,
OGG1, KLF2, ZNF317P1, ZDHHC8, ABCC1, PHF21A, RP11-468N14.09, SLC2A10, OBSL1, RPS2P39, SNX15, CICP14, MTND4P14, AHR, CDH8, RBMS1, FAM53A, ZNF81, SF1, PIK3R1, VWA5B2, PNMA8A, ETS2, KMT2D, MSI2,
PLXND1, SEPTIN6, PWWP2B, SCAMP2, SAPCD1, RP11-736G13.2, LINC03052, RP11-293B7.1, NFATC2IP, PML, SLC25A15P2, RP11-432M8.6, STH, PGBD5, CCDC142, SLC22A31, ST6GALNAC3, NDUFB1P2, ARID1A, BAHCC1, PBXIP1, ELOCP23, SYNGAP1, HMGB1P8, FRG2,
ESYT2, KCNN1, CDK15, INO80E, CTC-499B15.1, GIGYF1, FIGLA, TP53BP2, KRT18P46, RBCK1, SRRM2, ALKAL1, TAS2R1, FZD2, MYADM, RP11-8P13.1, PLPPR2, CLIP2, NUMA1, PSMC3, FLACC1, RP11-10I6.2, IER2, THAP12P8, LSM14B,
CEP350, GLYCTK, EIF2B5, RP11-624L12.1, SLCO4C1, NCKAP1L, ZACN, DOCK2, RP11-7F17.1, RP11-432M8.1, TGOLN2, TEX10, EDA, RP11-293D9.2, STMN1P2, CELF2, GPR84, ARRDC1, RP11-488L18.4, CCNL1, TTLL6, NRXN3, GRIFIN, PIEZO1, CCDC171
